Fibroblast growth factor (FGF)
Therapeutic Target Database, clinical trial target



Drugs by highest clinical status
Phase 3: Recombinant acidic fibroblast growth factor (modulator)
Phase 1: GSK3052230 (inhibitor)
